microRNA set: P02772 Pyruvate metabolism
Species: Mus musculus
Database: miEAA, miRWalk Pathways mature

microRNAs (4):
- mmu-miR-9-5p
- mmu-miR-26a-5p
- mmu-miR-122-5p
- mmu-miR-297a-5p
